# Bacterial invasion of epithelial cells

Organism: Homo sapiens
Source: miEAA, KEGG mature

microRNAs (1230):
hsa-let-7a-5p, hsa-let-7b-5p, hsa-let-7c-3p, hsa-let-7c-5p, hsa-let-7d-5p, hsa-let-7e-5p, hsa-let-7f-5p, hsa-let-7g-5p, hsa-let-7i-3p, hsa-let-7i-5p, hsa-miR-1-3p, hsa-miR-1-5p, hsa-miR-100-5p, hsa-miR-101-3p, hsa-miR-101-5p, hsa-miR-103a-3p, hsa-miR-103b, hsa-miR-105-5p, hsa-miR-106a-3p, hsa-miR-106a-5p, hsa-miR-106b-3p, hsa-miR-106b-5p, hsa-miR-107, hsa-miR-10a-5p, hsa-miR-10b-5p,
hsa-miR-1178-3p, hsa-miR-1178-5p, hsa-miR-1180-3p, hsa-miR-1184, hsa-miR-1193, hsa-miR-1200, hsa-miR-1202, hsa-miR-1205, hsa-miR-1207-3p, hsa-miR-1207-5p, hsa-miR-122-5p, hsa-miR-1224-3p, hsa-miR-1224-5p, hsa-miR-1226-3p, hsa-miR-1226-5p, hsa-miR-1227-3p, hsa-miR-1227-5p, hsa-miR-1229-3p, hsa-miR-122b-3p, hsa-miR-122b-5p, hsa-miR-1233-5p, hsa-miR-1236-3p, hsa-miR-1237-3p, hsa-miR-1237-5p, hsa-miR-1238-3p,
hsa-miR-124-3p, hsa-miR-1245b-3p, hsa-miR-1248, hsa-miR-1249-5p, hsa-miR-1252-3p, hsa-miR-1252-5p, hsa-miR-1253, hsa-miR-1255a, hsa-miR-1255b-5p, hsa-miR-1256, hsa-miR-1257, hsa-miR-125a-3p, hsa-miR-125a-5p, hsa-miR-125b-5p, hsa-miR-126-3p, hsa-miR-126-5p, hsa-miR-1260a, hsa-miR-1260b, hsa-miR-1261, hsa-miR-1262, hsa-miR-1267, hsa-miR-127-3p, hsa-miR-127-5p, hsa-miR-1273h-3p, hsa-miR-1273h-5p,
hsa-miR-1275, hsa-miR-1276, hsa-miR-1277-5p, hsa-miR-128-1-5p, hsa-miR-128-2-5p, hsa-miR-128-3p, hsa-miR-1285-3p, hsa-miR-1285-5p, hsa-miR-1286, hsa-miR-129-1-3p, hsa-miR-129-5p, hsa-miR-1295a, hsa-miR-1295b-3p, hsa-miR-1295b-5p, hsa-miR-1296-5p, hsa-miR-1303, hsa-miR-1304-3p, hsa-miR-1305, hsa-miR-1306-3p, hsa-miR-1306-5p, hsa-miR-1307-3p, hsa-miR-130a-3p, hsa-miR-130b-3p, hsa-miR-130b-5p, hsa-miR-132-3p,
hsa-miR-1321, hsa-miR-1323, hsa-miR-133a-3p, hsa-miR-133a-5p, hsa-miR-133b, hsa-miR-134-5p, hsa-miR-1343-3p, hsa-miR-1343-5p, hsa-miR-135a-5p, hsa-miR-135b-3p, hsa-miR-136-5p, hsa-miR-137-3p, hsa-miR-138-2-3p, hsa-miR-138-5p, hsa-miR-139-3p, hsa-miR-139-5p, hsa-miR-140-3p, hsa-miR-140-5p, hsa-miR-141-3p, hsa-miR-141-5p, hsa-miR-142-3p, hsa-miR-142-5p, hsa-miR-143-3p, hsa-miR-143-5p, hsa-miR-144-3p,
hsa-miR-144-5p, hsa-miR-145-5p, hsa-miR-1468-3p, hsa-miR-146a-5p, hsa-miR-146b-5p, hsa-miR-147a, hsa-miR-148a-3p, hsa-miR-148b-3p, hsa-miR-149-3p, hsa-miR-149-5p, hsa-miR-150-3p, hsa-miR-150-5p, hsa-miR-151a-3p, hsa-miR-152-3p, hsa-miR-152-5p, hsa-miR-153-3p, hsa-miR-153-5p, hsa-miR-1538, hsa-miR-154-3p, hsa-miR-155-3p, hsa-miR-155-5p, hsa-miR-15a-3p, hsa-miR-15a-5p, hsa-miR-15b-5p, hsa-miR-16-1-3p,
hsa-miR-16-2-3p, hsa-miR-16-5p, hsa-miR-17-3p, hsa-miR-17-5p, hsa-miR-181a-5p, hsa-miR-181b-2-3p, hsa-miR-181b-3p, hsa-miR-181b-5p, hsa-miR-181c-5p, hsa-miR-181d-5p, hsa-miR-182-3p, hsa-miR-182-5p, hsa-miR-1827, hsa-miR-183-3p, hsa-miR-183-5p, hsa-miR-185-5p, hsa-miR-186-3p, hsa-miR-186-5p, hsa-miR-187-3p, hsa-miR-188-3p, hsa-miR-188-5p, hsa-miR-18a-3p, hsa-miR-1908-5p, hsa-miR-1909-3p, hsa-miR-190a-3p,
hsa-miR-191-3p, hsa-miR-1910-3p, hsa-miR-1910-5p, hsa-miR-1911-3p, hsa-miR-1912-3p, hsa-miR-1914-3p, hsa-miR-1915-3p, hsa-miR-192-3p, hsa-miR-192-5p, hsa-miR-193a-3p, hsa-miR-193a-5p, hsa-miR-193b-3p, hsa-miR-193b-5p, hsa-miR-194-5p, hsa-miR-195-3p, hsa-miR-195-5p, hsa-miR-196a-5p, hsa-miR-197-3p, hsa-miR-1972, hsa-miR-1976, hsa-miR-198, hsa-miR-199a-3p, hsa-miR-199a-5p, hsa-miR-19a-3p, hsa-miR-19b-3p,
hsa-miR-200a-3p, hsa-miR-200a-5p, hsa-miR-200b-3p, hsa-miR-200b-5p, hsa-miR-200c-3p, hsa-miR-200c-5p, hsa-miR-202-3p, hsa-miR-203a-3p, hsa-miR-203a-5p, hsa-miR-203b-3p, hsa-miR-203b-5p, hsa-miR-204-3p, hsa-miR-204-5p, hsa-miR-205-3p, hsa-miR-205-5p, hsa-miR-2054, hsa-miR-206, hsa-miR-208a-5p, hsa-miR-208b-5p, hsa-miR-20a-3p, hsa-miR-20a-5p, hsa-miR-20b-5p, hsa-miR-21-3p, hsa-miR-21-5p, hsa-miR-2110,
hsa-miR-2113, hsa-miR-2114-5p, hsa-miR-2115-3p, hsa-miR-2117, hsa-miR-212-3p, hsa-miR-212-5p, hsa-miR-214-3p, hsa-miR-215-3p, hsa-miR-215-5p, hsa-miR-216a-3p, hsa-miR-216a-5p, hsa-miR-216b-3p, hsa-miR-216b-5p, hsa-miR-218-1-3p, hsa-miR-218-5p, hsa-miR-219a-1-3p, hsa-miR-22-3p, hsa-miR-221-3p, hsa-miR-221-5p, hsa-miR-222-3p, hsa-miR-222-5p, hsa-miR-223-3p, hsa-miR-224-3p, hsa-miR-224-5p, hsa-miR-2277-5p,
hsa-miR-2278, hsa-miR-2355-3p, hsa-miR-2392, hsa-miR-23a-3p, hsa-miR-23b-3p, hsa-miR-24-3p, hsa-miR-2467-3p, hsa-miR-2467-5p, hsa-miR-25-3p, hsa-miR-25-5p, hsa-miR-2681-5p, hsa-miR-2682-5p, hsa-miR-26a-5p, hsa-miR-26b-5p, hsa-miR-27a-3p, hsa-miR-27b-3p, hsa-miR-27b-5p, hsa-miR-2909, hsa-miR-296-3p, hsa-miR-298, hsa-miR-29a-3p, hsa-miR-29b-2-5p, hsa-miR-29b-3p, hsa-miR-29c-3p, hsa-miR-300,
hsa-miR-301a-3p, hsa-miR-301b-3p, hsa-miR-302a-3p, hsa-miR-302a-5p, hsa-miR-302b-3p, hsa-miR-302c-3p, hsa-miR-302c-5p, hsa-miR-302d-3p, hsa-miR-302e, hsa-miR-3065-3p, hsa-miR-3065-5p, hsa-miR-3074-3p, hsa-miR-3074-5p, hsa-miR-30a-3p, hsa-miR-30a-5p, hsa-miR-30b-3p, hsa-miR-30b-5p, hsa-miR-30c-1-3p, hsa-miR-30c-2-3p, hsa-miR-30c-5p, hsa-miR-30d-3p, hsa-miR-30d-5p, hsa-miR-30e-3p, hsa-miR-30e-5p, hsa-miR-31-3p,
hsa-miR-31-5p, hsa-miR-3119, hsa-miR-3120-3p, hsa-miR-3121-3p, hsa-miR-3123, hsa-miR-3124-3p, hsa-miR-3125, hsa-miR-3126-5p, hsa-miR-3128, hsa-miR-3130-5p, hsa-miR-3133, hsa-miR-3134, hsa-miR-3135b, hsa-miR-3140-3p, hsa-miR-3143, hsa-miR-3144-3p, hsa-miR-3144-5p, hsa-miR-3148, hsa-miR-3150a-3p, hsa-miR-3150b-3p, hsa-miR-3153, hsa-miR-3155a, hsa-miR-3155b, hsa-miR-3156-3p, hsa-miR-3158-5p,
hsa-miR-3159, hsa-miR-3162-3p, hsa-miR-3162-5p, hsa-miR-3163, hsa-miR-3165, hsa-miR-3167, hsa-miR-3169, hsa-miR-3173-3p, hsa-miR-3175, hsa-miR-3176, hsa-miR-3178, hsa-miR-3179, hsa-miR-3182, hsa-miR-3183, hsa-miR-3184-5p, hsa-miR-3187-3p, hsa-miR-3187-5p, hsa-miR-3188, hsa-miR-3191-3p, hsa-miR-3191-5p, hsa-miR-3192-5p, hsa-miR-3194-5p, hsa-miR-3199, hsa-miR-32-5p, hsa-miR-3201,
hsa-miR-3202, hsa-miR-320a-3p, hsa-miR-320b, hsa-miR-320c, hsa-miR-320d, hsa-miR-323a-3p, hsa-miR-324-5p, hsa-miR-326, hsa-miR-329-3p, hsa-miR-329-5p, hsa-miR-330-3p, hsa-miR-330-5p, hsa-miR-331-3p, hsa-miR-331-5p, hsa-miR-335-3p, hsa-miR-335-5p, hsa-miR-338-5p, hsa-miR-33a-3p, hsa-miR-33a-5p, hsa-miR-33b-5p, hsa-miR-340-5p, hsa-miR-342-3p, hsa-miR-346, hsa-miR-34a-3p, hsa-miR-34a-5p,
hsa-miR-34b-3p, hsa-miR-34b-5p, hsa-miR-34c-3p, hsa-miR-34c-5p, hsa-miR-3529-3p, hsa-miR-3529-5p, hsa-miR-3606-5p, hsa-miR-3609, hsa-miR-361-5p, hsa-miR-3610, hsa-miR-3611, hsa-miR-3612, hsa-miR-3613-3p, hsa-miR-3614-5p, hsa-miR-3615, hsa-miR-3617-5p, hsa-miR-3619-3p, hsa-miR-3619-5p, hsa-miR-362-3p, hsa-miR-3621, hsa-miR-3622a-3p, hsa-miR-3622a-5p, hsa-miR-3622b-3p, hsa-miR-3622b-5p, hsa-miR-363-3p,
hsa-miR-3646, hsa-miR-3650, hsa-miR-3652, hsa-miR-3658, hsa-miR-365a-3p, hsa-miR-365a-5p, hsa-miR-365b-3p, hsa-miR-365b-5p, hsa-miR-3663-5p, hsa-miR-3664-3p, hsa-miR-3665, hsa-miR-3666, hsa-miR-3667-3p, hsa-miR-3667-5p, hsa-miR-3668, hsa-miR-367-3p, hsa-miR-367-5p, hsa-miR-3670, hsa-miR-3675-3p, hsa-miR-3677-3p, hsa-miR-3677-5p, hsa-miR-3678-3p, hsa-miR-3679-3p, hsa-miR-3680-3p, hsa-miR-3681-3p,
hsa-miR-3684, hsa-miR-3686, hsa-miR-3688-3p, hsa-miR-3688-5p, hsa-miR-3689a-3p, hsa-miR-3689b-3p, hsa-miR-3689c, hsa-miR-369-3p, hsa-miR-3690, hsa-miR-3691-3p, hsa-miR-3691-5p, hsa-miR-3692-3p, hsa-miR-370-3p, hsa-miR-3714, hsa-miR-371a-5p, hsa-miR-371b-3p, hsa-miR-371b-5p, hsa-miR-372-3p, hsa-miR-372-5p, hsa-miR-373-3p, hsa-miR-373-5p, hsa-miR-374a-3p, hsa-miR-374a-5p, hsa-miR-374b-5p, hsa-miR-374c-5p,
hsa-miR-375-3p, hsa-miR-376a-3p, hsa-miR-376a-5p, hsa-miR-376b-3p, hsa-miR-377-3p, hsa-miR-378a-3p, hsa-miR-378a-5p, hsa-miR-379-3p, hsa-miR-379-5p, hsa-miR-380-5p, hsa-miR-381-3p, hsa-miR-382-3p, hsa-miR-382-5p, hsa-miR-383-3p, hsa-miR-3908, hsa-miR-3910, hsa-miR-3911, hsa-miR-3912-3p, hsa-miR-3912-5p, hsa-miR-3913-3p, hsa-miR-3914, hsa-miR-3915, hsa-miR-3916, hsa-miR-3924, hsa-miR-3925-3p,
hsa-miR-3925-5p, hsa-miR-3928-3p, hsa-miR-3929, hsa-miR-3934-5p, hsa-miR-3936, hsa-miR-3941, hsa-miR-3942-3p, hsa-miR-3944-5p, hsa-miR-3972, hsa-miR-3973, hsa-miR-3974, hsa-miR-3975, hsa-miR-3976, hsa-miR-3978, hsa-miR-409-3p, hsa-miR-410-3p, hsa-miR-411-5p, hsa-miR-412-3p, hsa-miR-421, hsa-miR-422a, hsa-miR-423-3p, hsa-miR-423-5p, hsa-miR-424-5p, hsa-miR-425-3p, hsa-miR-425-5p,
hsa-miR-4252, hsa-miR-4254, hsa-miR-4255, hsa-miR-4258, hsa-miR-4260, hsa-miR-4261, hsa-miR-4262, hsa-miR-4264, hsa-miR-4267, hsa-miR-4270, hsa-miR-4271, hsa-miR-4277, hsa-miR-4279, hsa-miR-4282, hsa-miR-4284, hsa-miR-4286, hsa-miR-4287, hsa-miR-4289, hsa-miR-429, hsa-miR-4290, hsa-miR-4292, hsa-miR-4294, hsa-miR-4295, hsa-miR-4300, hsa-miR-4301,
hsa-miR-4304, hsa-miR-4308, hsa-miR-4310, hsa-miR-4311, hsa-miR-4314, hsa-miR-4316, hsa-miR-4317, hsa-miR-432-3p, hsa-miR-4320, hsa-miR-4324, hsa-miR-4326, hsa-miR-4328, hsa-miR-433-3p, hsa-miR-4418, hsa-miR-4420, hsa-miR-4422, hsa-miR-4423-3p, hsa-miR-4424, hsa-miR-4427, hsa-miR-4428, hsa-miR-4429, hsa-miR-4430, hsa-miR-4433a-3p, hsa-miR-4433b-3p, hsa-miR-4436b-3p,
hsa-miR-4438, hsa-miR-4441, hsa-miR-4446-3p, hsa-miR-4448, hsa-miR-4451, hsa-miR-4452, hsa-miR-4455, hsa-miR-4456, hsa-miR-4458, hsa-miR-4460, hsa-miR-4463, hsa-miR-4464, hsa-miR-4468, hsa-miR-4470, hsa-miR-4473, hsa-miR-4474-3p, hsa-miR-4476, hsa-miR-4477a, hsa-miR-4477b, hsa-miR-4478, hsa-miR-448, hsa-miR-4482-5p, hsa-miR-4487, hsa-miR-4488, hsa-miR-4493,
hsa-miR-4497, hsa-miR-4499, hsa-miR-449a, hsa-miR-449b-5p, hsa-miR-449c-5p, hsa-miR-4500, hsa-miR-4503, hsa-miR-4505, hsa-miR-4506, hsa-miR-450a-2-3p, hsa-miR-450b-3p, hsa-miR-450b-5p, hsa-miR-4510, hsa-miR-4512, hsa-miR-4514, hsa-miR-4517, hsa-miR-4519, hsa-miR-451b, hsa-miR-4520-2-3p, hsa-miR-4520-3p, hsa-miR-4521, hsa-miR-4524a-3p, hsa-miR-4524a-5p, hsa-miR-4524b-3p, hsa-miR-4524b-5p,
hsa-miR-4525, hsa-miR-4528, hsa-miR-4529-5p, hsa-miR-4534, hsa-miR-4536-5p, hsa-miR-454-3p, hsa-miR-455-3p, hsa-miR-455-5p, hsa-miR-4632-5p, hsa-miR-4638-5p, hsa-miR-4640-5p, hsa-miR-4643, hsa-miR-4645-5p, hsa-miR-4646-3p, hsa-miR-4646-5p, hsa-miR-4649-3p, hsa-miR-4650-3p, hsa-miR-4651, hsa-miR-4652-3p, hsa-miR-4652-5p, hsa-miR-4653-3p, hsa-miR-4655-3p, hsa-miR-466, hsa-miR-4660, hsa-miR-4662a-3p,
hsa-miR-4665-5p, hsa-miR-4666a-3p, hsa-miR-4667-3p, hsa-miR-4668-5p, hsa-miR-4671-3p, hsa-miR-4672, hsa-miR-4673, hsa-miR-4675, hsa-miR-4677-3p, hsa-miR-4678, hsa-miR-4680-3p, hsa-miR-4680-5p, hsa-miR-4682, hsa-miR-4685-3p, hsa-miR-4687-3p, hsa-miR-4688, hsa-miR-4690-3p, hsa-miR-4690-5p, hsa-miR-4691-5p, hsa-miR-4692, hsa-miR-4693-3p, hsa-miR-4694-3p, hsa-miR-4695-5p, hsa-miR-4696, hsa-miR-4697-3p,
hsa-miR-4697-5p, hsa-miR-4698, hsa-miR-4699-5p, hsa-miR-4700-3p, hsa-miR-4701-3p, hsa-miR-4704-5p, hsa-miR-4706, hsa-miR-4707-3p, hsa-miR-4708-3p, hsa-miR-4710, hsa-miR-4713-5p, hsa-miR-4717-3p, hsa-miR-4717-5p, hsa-miR-4720-3p, hsa-miR-4720-5p, hsa-miR-4721, hsa-miR-4722-3p, hsa-miR-4722-5p, hsa-miR-4723-3p, hsa-miR-4723-5p, hsa-miR-4725-3p, hsa-miR-4725-5p, hsa-miR-4726-3p, hsa-miR-4726-5p, hsa-miR-4727-3p,
hsa-miR-4728-5p, hsa-miR-4731-5p, hsa-miR-4733-5p, hsa-miR-4734, hsa-miR-4735-5p, hsa-miR-4736, hsa-miR-4739, hsa-miR-4740-3p, hsa-miR-4740-5p, hsa-miR-4741, hsa-miR-4745-3p, hsa-miR-4747-5p, hsa-miR-4748, hsa-miR-4749-5p, hsa-miR-4753-3p, hsa-miR-4753-5p, hsa-miR-4755-3p, hsa-miR-4756-5p, hsa-miR-4757-5p, hsa-miR-4761-3p, hsa-miR-4763-3p, hsa-miR-4764-3p, hsa-miR-4765, hsa-miR-4768-3p, hsa-miR-4768-5p,
hsa-miR-4775, hsa-miR-4776-3p, hsa-miR-4778-5p, hsa-miR-4779, hsa-miR-4784, hsa-miR-4786-3p, hsa-miR-4786-5p, hsa-miR-4789-3p, hsa-miR-4789-5p, hsa-miR-4790-3p, hsa-miR-4791, hsa-miR-4793-3p, hsa-miR-4793-5p, hsa-miR-4796-3p, hsa-miR-4797-5p, hsa-miR-4799-3p, hsa-miR-4799-5p, hsa-miR-4802-3p, hsa-miR-483-3p, hsa-miR-483-5p, hsa-miR-484, hsa-miR-485-3p, hsa-miR-485-5p, hsa-miR-486-5p, hsa-miR-487a-3p,
hsa-miR-490-3p, hsa-miR-490-5p, hsa-miR-491-3p, hsa-miR-491-5p, hsa-miR-493-3p, hsa-miR-493-5p, hsa-miR-495-3p, hsa-miR-495-5p, hsa-miR-497-5p, hsa-miR-498-5p, hsa-miR-5002-3p, hsa-miR-5003-3p, hsa-miR-5004-3p, hsa-miR-5006-5p, hsa-miR-5007-3p, hsa-miR-5007-5p, hsa-miR-500a-3p, hsa-miR-501-3p, hsa-miR-5010-3p, hsa-miR-5010-5p, hsa-miR-5011-5p, hsa-miR-502-3p, hsa-miR-503-5p, hsa-miR-504-3p, hsa-miR-504-5p,
hsa-miR-505-5p, hsa-miR-506-3p, hsa-miR-506-5p, hsa-miR-507, hsa-miR-508-5p, hsa-miR-5087, hsa-miR-5089-5p, hsa-miR-509-3-5p, hsa-miR-509-3p, hsa-miR-509-5p, hsa-miR-5093, hsa-miR-510-5p, hsa-miR-512-5p, hsa-miR-516a-3p, hsa-miR-516b-3p, hsa-miR-517-5p, hsa-miR-5186, hsa-miR-5187-3p, hsa-miR-5188, hsa-miR-5189-5p, hsa-miR-518d-5p, hsa-miR-518e-5p, hsa-miR-518f-5p, hsa-miR-5192, hsa-miR-5193,
hsa-miR-5194, hsa-miR-5195-3p, hsa-miR-5196-5p, hsa-miR-519a-3p, hsa-miR-519a-5p, hsa-miR-519b-3p, hsa-miR-519b-5p, hsa-miR-519c-3p, hsa-miR-519c-5p, hsa-miR-519d-3p, hsa-miR-520a-3p, hsa-miR-520b-3p, hsa-miR-520c-3p, hsa-miR-520c-5p, hsa-miR-520d-3p, hsa-miR-520e-3p, hsa-miR-520g-3p, hsa-miR-520g-5p, hsa-miR-520h, hsa-miR-522-3p, hsa-miR-522-5p, hsa-miR-523-5p, hsa-miR-524-3p, hsa-miR-525-3p, hsa-miR-526a-5p,
hsa-miR-526b-3p, hsa-miR-532-3p, hsa-miR-539-3p, hsa-miR-539-5p, hsa-miR-541-3p, hsa-miR-541-5p, hsa-miR-542-3p, hsa-miR-543, hsa-miR-544a, hsa-miR-544b, hsa-miR-545-5p, hsa-miR-548a-3p, hsa-miR-548aa, hsa-miR-548ac, hsa-miR-548ae-3p, hsa-miR-548ah-3p, hsa-miR-548ah-5p, hsa-miR-548aj-3p, hsa-miR-548aj-5p, hsa-miR-548am-3p, hsa-miR-548ao-5p, hsa-miR-548ap-3p, hsa-miR-548aq-3p, hsa-miR-548ar-3p, hsa-miR-548as-3p,
hsa-miR-548at-3p, hsa-miR-548at-5p, hsa-miR-548aw, hsa-miR-548ax, hsa-miR-548ay-3p, hsa-miR-548az-3p, hsa-miR-548az-5p, hsa-miR-548bb-3p, hsa-miR-548c-3p, hsa-miR-548d-3p, hsa-miR-548e-3p, hsa-miR-548e-5p, hsa-miR-548f-3p, hsa-miR-548f-5p, hsa-miR-548g-5p, hsa-miR-548h-3p, hsa-miR-548j-3p, hsa-miR-548l, hsa-miR-548n, hsa-miR-548o-3p, hsa-miR-548p, hsa-miR-548t-3p, hsa-miR-548t-5p, hsa-miR-548x-3p, hsa-miR-548x-5p,
hsa-miR-548z, hsa-miR-551b-5p, hsa-miR-552-3p, hsa-miR-552-5p, hsa-miR-556-3p, hsa-miR-556-5p, hsa-miR-557, hsa-miR-5571-5p, hsa-miR-5572, hsa-miR-5580-3p, hsa-miR-5582-3p, hsa-miR-5582-5p, hsa-miR-5583-3p, hsa-miR-5584-5p, hsa-miR-5585-5p, hsa-miR-5586-3p, hsa-miR-5587-5p, hsa-miR-5588-5p, hsa-miR-559, hsa-miR-5590-3p, hsa-miR-5591-3p, hsa-miR-5591-5p, hsa-miR-561-3p, hsa-miR-562, hsa-miR-563,
hsa-miR-564, hsa-miR-5680, hsa-miR-5681a, hsa-miR-5681b, hsa-miR-5683, hsa-miR-5685, hsa-miR-5688, hsa-miR-5690, hsa-miR-5692b, hsa-miR-5692c, hsa-miR-5693, hsa-miR-5695, hsa-miR-5698, hsa-miR-570-3p, hsa-miR-5700, hsa-miR-5702, hsa-miR-5704, hsa-miR-574-3p, hsa-miR-574-5p, hsa-miR-576-5p, hsa-miR-577, hsa-miR-5787, hsa-miR-580-5p, hsa-miR-582-5p, hsa-miR-583,
hsa-miR-584-3p, hsa-miR-586, hsa-miR-589-3p, hsa-miR-590-3p, hsa-miR-592, hsa-miR-597-3p, hsa-miR-597-5p, hsa-miR-603, hsa-miR-605-3p, hsa-miR-605-5p, hsa-miR-607, hsa-miR-6072, hsa-miR-6073, hsa-miR-6074, hsa-miR-6077, hsa-miR-608, hsa-miR-6081, hsa-miR-6083, hsa-miR-6090, hsa-miR-612, hsa-miR-6124, hsa-miR-6126, hsa-miR-6127, hsa-miR-6128, hsa-miR-6129,
hsa-miR-613, hsa-miR-6130, hsa-miR-6131, hsa-miR-6132, hsa-miR-6133, hsa-miR-6134, hsa-miR-615-3p, hsa-miR-616-5p, hsa-miR-6165, hsa-miR-619-3p, hsa-miR-619-5p, hsa-miR-621, hsa-miR-622, hsa-miR-624-3p, hsa-miR-625-3p, hsa-miR-625-5p, hsa-miR-626, hsa-miR-627-3p, hsa-miR-629-3p, hsa-miR-640, hsa-miR-641, hsa-miR-644a, hsa-miR-646, hsa-miR-6499-3p, hsa-miR-650,
hsa-miR-6500-3p, hsa-miR-6504-3p, hsa-miR-6505-5p, hsa-miR-6506-5p, hsa-miR-6507-3p, hsa-miR-6507-5p, hsa-miR-6508-3p, hsa-miR-6509-5p, hsa-miR-651-3p, hsa-miR-6510-3p, hsa-miR-6511a-5p, hsa-miR-6511b-5p, hsa-miR-6512-3p, hsa-miR-6513-3p, hsa-miR-6513-5p, hsa-miR-6516-5p, hsa-miR-652-3p, hsa-miR-653-3p, hsa-miR-654-5p, hsa-miR-655-3p, hsa-miR-655-5p, hsa-miR-656-5p, hsa-miR-657, hsa-miR-658, hsa-miR-660-3p,
hsa-miR-661, hsa-miR-663a, hsa-miR-663b, hsa-miR-664a-3p, hsa-miR-664b-5p, hsa-miR-665, hsa-miR-670-3p, hsa-miR-670-5p, hsa-miR-671-5p, hsa-miR-6716-5p, hsa-miR-6718-5p, hsa-miR-6720-5p, hsa-miR-6721-5p, hsa-miR-6722-3p, hsa-miR-6726-5p, hsa-miR-6727-3p, hsa-miR-6728-3p, hsa-miR-6728-5p, hsa-miR-6731-5p, hsa-miR-6733-3p, hsa-miR-6733-5p, hsa-miR-6734-3p, hsa-miR-6734-5p, hsa-miR-6735-5p, hsa-miR-6736-3p,
hsa-miR-6736-5p, hsa-miR-6738-3p, hsa-miR-6738-5p, hsa-miR-6739-5p, hsa-miR-6741-3p, hsa-miR-6742-3p, hsa-miR-6743-5p, hsa-miR-6744-3p, hsa-miR-6744-5p, hsa-miR-6747-3p, hsa-miR-6749-3p, hsa-miR-6750-5p, hsa-miR-6751-5p, hsa-miR-6753-5p, hsa-miR-6754-3p, hsa-miR-6754-5p, hsa-miR-6756-5p, hsa-miR-6757-5p, hsa-miR-6758-3p, hsa-miR-6758-5p, hsa-miR-6759-3p, hsa-miR-6760-5p, hsa-miR-6762-5p, hsa-miR-6763-5p, hsa-miR-6764-5p,
hsa-miR-6765-3p, hsa-miR-6766-5p, hsa-miR-6768-3p, hsa-miR-6768-5p, hsa-miR-6769a-3p, hsa-miR-6769a-5p, hsa-miR-6769b-3p, hsa-miR-6769b-5p, hsa-miR-6770-5p, hsa-miR-6772-5p, hsa-miR-6773-3p, hsa-miR-6778-3p, hsa-miR-6778-5p, hsa-miR-6779-5p, hsa-miR-6780a-3p, hsa-miR-6780a-5p, hsa-miR-6780b-5p, hsa-miR-6781-5p, hsa-miR-6782-3p, hsa-miR-6782-5p, hsa-miR-6783-3p, hsa-miR-6785-5p, hsa-miR-6787-3p, hsa-miR-6787-5p, hsa-miR-6788-5p,
hsa-miR-6790-3p, hsa-miR-6791-5p, hsa-miR-6792-3p, hsa-miR-6793-3p, hsa-miR-6795-3p, hsa-miR-6797-5p, hsa-miR-6799-5p, hsa-miR-6800-3p, hsa-miR-6803-5p, hsa-miR-6804-3p, hsa-miR-6804-5p, hsa-miR-6807-5p, hsa-miR-6808-5p, hsa-miR-6809-3p, hsa-miR-6809-5p, hsa-miR-6810-5p, hsa-miR-6811-5p, hsa-miR-6814-5p, hsa-miR-6816-3p, hsa-miR-6817-3p, hsa-miR-6818-5p, hsa-miR-6819-3p, hsa-miR-6821-3p, hsa-miR-6822-5p, hsa-miR-6825-5p,
hsa-miR-6826-3p, hsa-miR-6826-5p, hsa-miR-6828-5p, hsa-miR-6830-5p, hsa-miR-6832-5p, hsa-miR-6833-3p, hsa-miR-6834-5p, hsa-miR-6836-5p, hsa-miR-6837-3p, hsa-miR-6838-5p, hsa-miR-6840-3p, hsa-miR-6842-3p, hsa-miR-6843-3p, hsa-miR-6845-5p, hsa-miR-6846-3p, hsa-miR-6846-5p, hsa-miR-6847-3p, hsa-miR-6847-5p, hsa-miR-6848-3p, hsa-miR-6848-5p, hsa-miR-6849-3p, hsa-miR-6852-5p, hsa-miR-6856-5p, hsa-miR-6857-5p, hsa-miR-6859-3p,
hsa-miR-6859-5p, hsa-miR-6860, hsa-miR-6866-3p, hsa-miR-6867-5p, hsa-miR-6868-3p, hsa-miR-6868-5p, hsa-miR-6869-5p, hsa-miR-6870-3p, hsa-miR-6870-5p, hsa-miR-6872-3p, hsa-miR-6873-3p, hsa-miR-6873-5p, hsa-miR-6875-5p, hsa-miR-6876-3p, hsa-miR-6876-5p, hsa-miR-6877-3p, hsa-miR-6877-5p, hsa-miR-6878-3p, hsa-miR-6878-5p, hsa-miR-6879-5p, hsa-miR-6881-3p, hsa-miR-6881-5p, hsa-miR-6882-3p, hsa-miR-6883-5p, hsa-miR-6884-5p,
hsa-miR-6887-3p, hsa-miR-6890-3p, hsa-miR-6891-3p, hsa-miR-6891-5p, hsa-miR-6893-3p, hsa-miR-6893-5p, hsa-miR-6894-5p, hsa-miR-7-1-3p, hsa-miR-7-2-3p, hsa-miR-7-5p, hsa-miR-708-3p, hsa-miR-7106-5p, hsa-miR-7108-5p, hsa-miR-7109-5p, hsa-miR-711, hsa-miR-7110-3p, hsa-miR-7111-3p, hsa-miR-7111-5p, hsa-miR-7112-5p, hsa-miR-7150, hsa-miR-7151-3p, hsa-miR-7152-5p, hsa-miR-7154-3p, hsa-miR-7156-3p, hsa-miR-7157-5p,
hsa-miR-7158-3p, hsa-miR-7160-5p, hsa-miR-7162-3p, hsa-miR-7162-5p, hsa-miR-744-5p, hsa-miR-7515, hsa-miR-758-5p, hsa-miR-761, hsa-miR-764, hsa-miR-765, hsa-miR-766-3p, hsa-miR-766-5p, hsa-miR-769-3p, hsa-miR-769-5p, hsa-miR-7705, hsa-miR-7843-3p, hsa-miR-7843-5p, hsa-miR-7847-3p, hsa-miR-7849-3p, hsa-miR-7851-3p, hsa-miR-7852-3p, hsa-miR-7853-5p, hsa-miR-7854-3p, hsa-miR-7856-5p, hsa-miR-7973,
hsa-miR-7977, hsa-miR-802, hsa-miR-8052, hsa-miR-8062, hsa-miR-8063, hsa-miR-8064, hsa-miR-8065, hsa-miR-8068, hsa-miR-8073, hsa-miR-8076, hsa-miR-8077, hsa-miR-8082, hsa-miR-8084, hsa-miR-8085, hsa-miR-8485, hsa-miR-873-3p, hsa-miR-873-5p, hsa-miR-875-3p, hsa-miR-875-5p, hsa-miR-876-3p, hsa-miR-876-5p, hsa-miR-877-3p, hsa-miR-877-5p, hsa-miR-885-5p, hsa-miR-887-5p,
hsa-miR-888-5p, hsa-miR-889-5p, hsa-miR-890, hsa-miR-891a-3p, hsa-miR-891b, hsa-miR-892a, hsa-miR-9-3p, hsa-miR-9-5p, hsa-miR-920, hsa-miR-921, hsa-miR-922, hsa-miR-924, hsa-miR-92a-2-5p, hsa-miR-92a-3p, hsa-miR-92b-3p, hsa-miR-93-3p, hsa-miR-93-5p, hsa-miR-935, hsa-miR-937-5p, hsa-miR-939-3p, hsa-miR-939-5p, hsa-miR-940, hsa-miR-944, hsa-miR-95-5p, hsa-miR-9500,
hsa-miR-96-3p, hsa-miR-98-5p, hsa-miR-99a-3p, hsa-miR-99b-3p, hsa-miR-99b-5p
